Murexia rothschildi: curated Gene Ontology annotations
Source: UniProt-GOA
Evidence codes: ISS sequence or structural similarity

mitochondrial inner membrane (cellular component, GO:0005743)
- MT-CYB (Cytochrome b): located in, ISS
